Organism: Homo sapiens
Source: Probes & Drugs

Targets (10):
- TDP1 (tyrosyl-DNA phosphodiesterase 1): biochemical pActivity 6.55
- CD38 (CD38 molecule): biochemical pActivity 4.42
- MEN1 (menin 1): biochemical pActivity 4.68
- ABCC1 (ATP binding cassette subfamily C member 1 (ABCC1 blood group)): cellular pActivity 5.3
- RECQL (RecQ like helicase): biochemical pActivity 5.35
- XDH (xanthine dehydrogenase): biochemical pActivity 5.37
- FBXO3 (F-box protein 3): biochemical pActivity 4.95
- FFP: biochemical pActivity 5.95
- BRPA: biochemical pActivity 4.13
- KMT2A (lysine methyltransferase 2A): biochemical pActivity 4.68

Compound: ROBINETIN
